Gene list: HP_HYPONATREMIA
Species: Homo sapiens
Database: MSigDB 2026.2.Hs, Human Phenotype Ontology
Description: Hyponatremia. The concentration of sodium in the blood circulation is below the lower limit of normal. []
Exact source: HP:0002902

Members (62):
- CPOX (coproporphyrinogen oxidase)
- PBX1 (PBX homeobox 1)
- EIF2AK3 (eukaryotic translation initiation factor 2 alpha kinase 3)
- TICAM1 (TIR domain containing adaptor molecule 1)
- PRF1 (perforin 1)
- TBX19 (T-box transcription factor 19)
- IRF4 (interferon regulatory factor 4)
- CYP11A1 (cytochrome P450 family 11 subfamily A member 1)
- AVPR2 (arginine vasopressin receptor 2)
- SETD2 (SET domain containing 2, histone lysine methyltransferase)
- ALAD (aminolevulinate dehydratase)
- SARS2 (seryl-tRNA synthetase 2, mitochondrial)
- MAGED2 (MAGE family member D2)
- SAMD9 (sterile alpha motif domain containing 9)
- ATIC (5-aminoimidazole-4-carboxamide ribonucleotide formyltransferase/IMP cyclohydrolase)
- RRAGD (Ras related GTP binding D)
- ELP1 (elongator acetyltransferase complex subunit 1)
- OCRL (OCRL inositol polyphosphate-5-phosphatase)
- HSD3B2 (hydroxy-delta-5-steroid dehydrogenase, 3 beta- and steroid delta-isomerase 2)
- TBK1 (TANK binding kinase 1)
- PLVAP (plasmalemma vesicle associated protein)
- PAX2 (paired box 2)
- NFKB2 (nuclear factor kappa B subunit 2)
- NR3C2 (nuclear receptor subfamily 3 group C member 2)
- PPOX (protoporphyrinogen oxidase)
- SCNN1A (sodium channel epithelial 1 subunit alpha)
- STAR (steroidogenic acute regulatory protein)
- FOCAD (focadhesin)
- SLC26A3 (solute carrier family 26 member 3)
- NUP214 (nucleoporin 214)
- SCN4A (sodium voltage-gated channel alpha subunit 4)
- ALG12 (ALG12 alpha-1,6-mannosyltransferase)
- HMBS (hydroxymethylbilane synthase)
- TDP2 (tyrosyl-DNA phosphodiesterase 2)
- DZIP1L (DAZ interacting zinc finger protein 1 like)
- CA12 (carbonic anhydrase 12)
- GEMIN4 (gem nuclear organelle associated protein 4)
- LYST (lysosomal trafficking regulator)
- CD4 (CD4 molecule)
- PKHD1 (PKHD1 ciliary IPT domain containing fibrocystin/polyductin)
- TLR3 (toll like receptor 3)
- TRAF3 (TNF receptor associated factor 3)
- UNC93B1 (unc-93B1 regulator of TLR signaling)
- CYP11B2 (cytochrome P450 family 11 subfamily B member 2)
- POR (cytochrome p450 oxidoreductase)
- SCNN1G (sodium channel epithelial 1 subunit gamma)
- CTNS (cystinosin, lysosomal cystine transporter)
- ATP6V1B1 (ATPase H+ transporting V1 subunit B1)
- BSND (barttin CLCNK type accessory subunit beta)
- IL36RN (interleukin 36 receptor antagonist)
- AP1S3 (adaptor related protein complex 1 subunit sigma 3)
- SCNN1B (sodium channel epithelial 1 subunit beta)
- CLCNKA (chloride voltage-gated channel Ka)
- CLCNKB (chloride voltage-gated channel Kb)
- NR0B1 (nuclear receptor subfamily 0 group B member 1)
- NNT (nicotinamide nucleotide transhydrogenase)
- ALG8 (ALG8 alpha-1,3-glucosyltransferase)
- TSFM (Ts translation elongation factor, mitochondrial)
- NDUFB8 (NADH:ubiquinone oxidoreductase subunit B8)
- MRAP (melanocortin 2 receptor accessory protein)
- TXNRD2 (thioredoxin reductase 2)
- MC2R (melanocortin 2 receptor)
